Reis-Bucklers corneal dystrophy
Caenorhabditis elegans, Alliance of Genome Resources disease annotations

An epithelial-stromal TGFBI dystrophy that is characterized by recurrent erosions and irregular geographic opacification located in the cornea, proteinaceous deposits in the anterior stroma and subepithelium, and progressive early vision loss, and has material basis in heterozygous mutation of transforming growth factor beta-induced gene located in chromosome 5q31.1, which encodes keratoepithelin. Abnormalities lead to increased protein deposition and disruption especially of Bowman's membrane of the cornea.

Identifier: DOID:0060453
Synonyms: anterior limiting membrane dystrophy type I; CDB1; CDRB; corneal dystrophy of Bowman layer, type 1; corneal dystrophy of Bowman layer, type I; corneal dystrophy, Reis-Bucklers type
Parent terms: is a epithelial-stromal TGFBI dystrophy
Evidence codes: IEA electronic annotation

Associated genes (1):
- F26E4.7 (FAS1 domain-containing protein): implicated via orthology, IEA based on TGFBI (Hsa)
